Set: T-Lymphocyte Immunodeficiency
Species: Homo sapiens
Database: Harmonizome dataset DisGeNET Gene-Disease Associations
Link: https://www.disgenet.org/browser/0/1/0/C1274233
Set type: disease
Association: gene-disease associations curated from genetic association studies
Measurement: genetic association by data aggregation from genome-wide association and other genetic association studies

Genes (14):
- ADA (adenosine deaminase)
- CD3E (CD3 epsilon subunit of T-cell receptor complex)
- LBR (lamin B receptor)
- ISG20 (interferon stimulated exonuclease gene 20)
- RAG1 (recombination activating 1)
- IL2RA (interleukin 2 receptor subunit alpha)
- SMARCAL1 (SNF2 related chromatin remodeling annealing helicase 1)
- LRRC32 (leucine rich repeat containing 32)
- POLD1 (DNA polymerase delta 1, catalytic subunit)
- ZAP70 (zeta chain of T cell receptor associated protein kinase 70)
- MST1 (macrophage stimulating 1)
- SIPA1 (signal-induced proliferation-associated 1)
- PNP (purine nucleoside phosphorylase)
- SFTPA1 (surfactant protein A1)
